Transcription factor: ZNF664 (zinc finger protein 664)
Species: Homo sapiens
Database: ChEA3 tissue library, innate immunity
Content: genes co-expressed with the factor in samples of this tissue

Co-expressed genes (300):
PTPN11 PIP4K2B SEPTIN11 NUCKS1 HACD3 SEPTIN2 HLTF KCTD3 SACS ZFYVE9 AP2B1 MSL1 CLCN3 USP22 TM9SF3 TOP2B NAP1L1 YWHAZ GSK3B MATR3 SEC63 CANX ZMYND11 SPIN1 DYNC1LI2
SPTBN1 ADGRA3 SERBP1 CASD1 CBX1 DHX40 ARHGAP35 TTC3 HNRNPU ABI2 HNRNPA2B1 STAU2 CASTOR3P SMARCC2 GPRASP2 MYH10 RBFOX2 NUDT3 DZIP1 CBX5 PRRC2B PTPRG ATAD1 DYNC1H1 HTATSF1
PPP2R5E DBN1 RPRD1A ANKRD50 SCAMP1 TCAF1 HMGN1 PCDHB2 PREPL MID1 MAP4 NINL PAX3 CDC42BPA ROBO1 PRKAB2 FAM171A1 MEX3A TMTC4 SMC3 EIF4G3 DYNC2H1 TRIM37 ADGRL2 ARMCX3
CCDC102B SGCB CKAP5 ZNF536 PHF14 PFN2 STK39 MYEF2 RCN2 UNC119B SDK1 EGLN1 COPG2 PCBP2 PAFAH1B1 WASF1 MAP1B BICD1 PRKCI SLC30A9 PCDH7 GPRASP1 NES FAT1 KDM1A
ANK2 SEMA6A CDH2 FHL1 FNBP1L ARHGEF25 ZIC4 CASK NOS1AP VANGL2 MAP6 YES1 PJA2 KIF3A NCBP2 IGDCC4 SYT11 ZNF354C POU3F3 MPDZ PARD3 MAP9 TJP1 ZIC1 SGCE
NONO MAP2 NMNAT2 ELAVL2 AFDN ENAH NSD3 MAGEF1 ZNF532 GOLGA2P10 PTPN21 ZNF423 WASF3 PCDHB10 FBXO45 KIF21A ADGRL3 PTPRD PNMA2 EFNB2 CNTNAP2 PGAP4 SMARCA1 TSPYL4 RUFY3
DCLK2 FBXO11 KIF5A DAB1 CRMP1 NSD2 NAP1L2 MAPK10 PTPN13 ZNF521 KAZN ENOX1 PAM CPLX2 FMN2 AGAP1 DDAH1 TP53BP1 GPM6B MAGI1 KCNQ3 CMTM4 ZEB1 CXADR NDFIP1
RP3-403A15.5 NADK2 DLG3 KIF5C KIAA1549L FZD3 SOCS7 NRCAM SLC35F1 CTNND2 PEG3 PIK3R3 KIAA1549 NAP1L3 NR2F2 FEZ1 DENND2A AC011043.1 ZNF711 TUSC3 DPP10 FAM199X CLIP3 ST8SIA1 ZC3H13
PNMA8A IFT54 GRIA3 PHF21B SOX1 SALL2 POU3F2 CAP2 KIAA0408 BEX1 B3GALNT1 NCKAP1 SOX11 EPB41L4B ADGRB3 NOVA2 MMP16 BCL9 SHC3 TMEM200C DCLK1 CFDP1 SCRN1 CNTN4 AMOTL1
TSPAN6 NLGN4X FGF11 RTL6 MTX3 LIX1L MAGI3 PDZRN3 DLG5 GLI3 LSM14A TRIM2 STOX2 SV2A SOX9 CAMK2D GRIA1 TRIM9 RAB6B SNAP91 ARHGAP21 LRRC4C ABCA3 C14orf132 PSIP1
ATRX CPE WNT3 CADPS DACH1 LRRN1 RP11-382A20.3 EML5 PCDHB5 CACHD1 NCAM2 NREP TENM3 POU3F4 TMEFF2 SOBP RUNX1T1 YLPM1 KIF3C IRS1 COL4A5 NEO1 MCC CADM4 AFAP1
ADAM22 PPFIA2 PPP1R3C DPYSL4 KLHDC10 PCDH10 GRIA4 MORN4 RFX4 KLHL23 KIF1A CEP290 PCDHGB6 TUBB2B MLLT11 QKI NUDT11 TMEM178B FSTL5 TFAP2B PGAP1 MEGF10 PCDHGB4 ASXL3 DNALI1
